Set: PMC10328386-DataSheet 1.pdf-0-ABL1 ABL1
Species: Homo sapiens
Database: Enrichr library Rummagene kinases
Study: PMC10328386
Set type: gene sets mined from supplementary tables of open-access papers
Resource: https://rummagene.com/

Genes (39):
ATM, H3C15, INPP4B, FANCD2, EPHB6, BICC1, FIP1L1, CDKN2A, IRS1, GNPTAB, AMER1, CASP8, ICOSLG, BCL2, ERCC5, KDM5A, DICER1, CCNE1, CXCR4, GATA2, EZH1, FOXL2, FBXW7, KLHL8, CDC73,
ARAF, E2F3, CHEK2, H3C13, IKBKE, DROSHA, BABAM2, FH, ELF3, CRLF2, AJUBA, AXL, LMO1, H3C14
